Organism: Mus musculus
Source: CellMarker 2.0
Tissue: Retina
Condition: normal

Marker genes (16):
- Heatr1 (HEAT repeat containing 1): single-cell sequencing (PMID 30018341)
- Cenpv (centromere protein V): single-cell sequencing (PMID 30018341)
- Dennd2a (DENN domain containing 2A): single-cell sequencing (PMID 30018341)
- A130014A01Rik (RIKEN cDNA A130014A01 gene): single-cell sequencing (PMID 30018341)
- Slitrk1 (SLIT and NTRK-like family, member 1): single-cell sequencing (PMID 30018341)
- Angpt1 (angiopoietin 1): single-cell sequencing (PMID 30018341)
- Gmip (Gem-interacting protein): single-cell sequencing (PMID 30018341)
- Fancg (Fanconi anemia, complementation group G): single-cell sequencing (PMID 30018341)
- Stum (mechanosensory transduction mediator): single-cell sequencing (PMID 30018341)
- Cklf (chemokine-like factor): single-cell sequencing (PMID 30018341)
- Pm20d2 (peptidase M20 domain containing 2): single-cell sequencing (PMID 30018341)
- Aldh6a1 (aldehyde dehydrogenase family 6, subfamily A1): single-cell sequencing (PMID 30018341)
- Gpsm2 (G-protein signalling modulator 2 (AGS3-like, C. elegans)): single-cell sequencing (PMID 30018341)
- Clec10a (C-type lectin domain family 10, member A): single-cell sequencing (PMID 30018341)
- Sertm2 (serine rich and transmembrane domain containing 2): single-cell sequencing (PMID 30018341)
- B230369F24Rik (RIKEN cDNA B230369F24 gene): single-cell sequencing (PMID 30018341)

Cell type: Rheaume et al.Nat Commun.40, Retina
Cell Ontology: CL:0000740
Papers: Single cell transcriptome profiling of retinal ganglion cells identifies cellular subtypes. Nature communications 2018 (PMID 30018341)
